Organism: Rattus norvegicus
Source: Gene Ontology annotations
Aspect: biological process
Further genes annotated only to more specific terms: 407
Evidence codes: IBA biological aspect of ancestor; IMP mutant phenotype; ISO sequence orthology; ISS sequence or structural similarity; TAS traceable author statement

Genes annotated directly (8):
- App (amyloid beta precursor protein): acts upstream of or within, ISO | involved in, ISS
- Cyp19a1 (cytochrome P450, family 19, subfamily a, polypeptide 1): involved in, IMP PMID:17005180
- Gria4 (glutamate ionotropic receptor AMPA type subunit 4): involved in, TAS PMID:16246117
- Ptprf (protein tyrosine phosphatase, receptor type, F): involved in, IMP PMID:15750591
- Slc17a6 (solute carrier family 17 member 6): involved in, IBA
- Slc17a7 (solute carrier family 17 member 7): involved in, IBA
- Slc17a8 (solute carrier family 17 member 8): involved in, IBA
- Syngap1 (synaptic Ras GTPase activating protein 1): acts upstream of or within, ISO

GO term: regulation of synapse structure or activity
Any process that modulates the physical form or the activity of a synapse, the junction between a neuron and a target (neuron, muscle, or secretory cell).
Identifier: GO:0050803
Parent terms: is a regulation of biological quality
Child terms with annotated genes: regulation of synapse organization (407); regulation of synaptic activity (4)
